Organism: Homo sapiens
Source: Harmonizome dataset TargetScan Predicted Conserved microRNA Targets
Set type: microRNA
Association: target gene-microRNA associations predicted using conserved miRNA seed sequences
Measurement: association by computational motif search

Genes (680):
USP9Y, CACNG2, TRIM8, CDC50B, MEX3C, ATXN7, GCOM1, ASTN1, ORC4, FAM78A, VRK2, PIP5K1B, ZFAND3, HIVEP2, SP3, PDZRN4, ALKBH8, CLEC16A, UGCG, CSRNP2, PHF1, RSBN1, RBM20, LIF, GSK3B,
FXR2, GNAO1, BLTP2, GALNT2, KIAA1586, KIF14, ZNF710, KLHL18, IL11RA, ALDH2, SOCS2, PTBP1, MARK2, POSTN, VPS37C, DTNB, FBXL17, C7orf33, ZNF385D, SMAD4, PLPP3, GORAB, PLPPR1, ARFGEF3, MYO5A,
WBP2, NCOA6, SLC16A6, PDCD6IP, TEAD1, NCKAP5, FZD2, FAM120A, NAV2, AP1B1, EXTL3, RPS6KC1, HOXC8, ZNF770, RNASEK, MSI1, PTP4A2, DAZAP1, SLC1A1, LPIN3, CPEB2, PSIP1, ARHGEF12, CPEB4, CNR1,
UBALD1, ATMIN, KIF16B, FZD10, ZC3H11A, RGS21, GPR155, MEF2A, C3orf38, ITSN2, TBX5, NOVA1, TLL1, GALNT15, AMD1, PCSK6, GDAP2, NTRK3, RIOK3, TMEM254, PATL1, PAX7, GLIS2, EHMT1, GIN1,
TOB2, MTRF1, LAMC1, USP12, COL1A2, SLC17A8, TIMP2, PTBP3, LSM8, ATP6V1C1, SMIM11, LCOR, HAND1, ATG5, KCTD18, TFF1, IL36RN, SLK, UTRN, LPIN1, TNRC6B, RBFOX2, ESRRA, OPN5, KPNB1,
VPS36, ABI3BP, NPTX1, DDX6, RCE1, UBALD2, TRAPPC6B, GDA, UBE2D2, DEK, SLC4A10, PHACTR2, ELAVL1, CTDSP1, PIM1, FAM53B, ADAMTSL4, MAFG, UNC93B1, STRBP, MAGI1, ABCA7, PACS2, EAF1, PRRT1,
KCNQ3, NTM, MRPL42, BCL11A, FCRLA, BOC, ST3GAL5, GRM4, TLL2, NRN1, RORA, ADAM10, CLLU1-AS1, PAPSS2, SLC4A11, ANKRD13B, CAND1, CASK, HTR7, IGF2BP2, SUDS3, PNP, SLC26A4, CD2AP, PAX2,
VDR, BDP1, MEX3B, CLRN1, TWIST1, ERBB4, MAP3K2, SOCS7, PIK3R1, NPAT, CNOT1, DENND2B, PURA, KLHDC10, SLC5A12, IQCJ, RHOA, PPP2R5B, RAD54B, PRIMA1, ASH1L, LENG8, TNIK, CIMIP2B, CRLS1,
KPNA4, TUT4, DIP2C, QNG1, CTNNA1, AGPAT1, TRIM6, PPFIA3, CLDN19, ABCD2, STX11, LANCL3, INO80, IFI44, KLHL15, XDH, GMPR2, MED19, PPP1R10, CUX2, SLC39A6, ABRAXAS1, SPTY2D1, ZFHX4, ADGRF5,
CD86, CHCHD3, FERRY3, NQO2, VIT, FNDC9, WBP1, SMARCA1, PAM, DNM1L, FOSL1, CPA6, EPB41L5, ACVR1C, MIS18A, CD28, GLIPR1, SH3KBP1, YPEL2, ARHGAP24, A1CF, KLHL42, ZBTB41, CACNA1D, TDRD6,
MICAL3, PSMF1, FOXO3, CHRDL1, THAP5, ARG2, AUTS2, ACSM2A, SSMEM1, SIRAL2, PLEKHB2, RALY, LINC03122, SLC24A2, SMOC1, KPNA6, CADM1, NHLRC2, DMC1, NLGN2, CHUK, RBM18, CMIP, PLPPR5, RAB7A,
CTDNEP1, PTER, FBXO11, SPATA19, DUSP15, ACOT8, WNT9B, PPP2R2A, KAT6A, HTT, ANKRD52, AHDC1, NUAK1, KRT32, FOXN2, CREBL2, ANKRD13D, PLEKHH2, ELOB, PPP4R3A, INTS2, LSM12, ZNF24, CFAP58, FGF12,
SLAIN2, C20orf202, METTL8, SLC41A1, UBE2Z, TMEM39A, ZNF629, SBF1, CDON, SLC14A2, B3GLCT, FAM222A, SNX27, ADGRL2, USP31, GARIN1B, ESYT1, RAPGEF6, RUNX1T1, ANPEP, VEGFA, BHLHE40, SLC25A24, XKR9, LPP,
DCAF5, ZNRF3, SERPINB13, MID1, SAMD13, KIF12, SNHG28, GTF2A2, JADE2, GATC, GAD1, NAA50, HAUS3, KDM7A, IDH3A, PCDH7, AGFG1, EPAS1, IPO5, POLD3, ANKRD49, CNOT2, NKX2-5, TBC1D8B, FOXE1,
CCNQ, SLC26A7, CACNG8, CPEB3, CCND1, HOXB8, RDH11, GPR3, MTARC1, FAT3, LHX1, PTPRT, SLC26A8, DLX6, SEC16A, TSHR, ADIPOR2, FIGN, HAO1, PHAF1, SETD1B, RAB3B, CHMP7, HKDC1, LRP8,
MMP2, WSCD2, PPIP5K2, USP13, HPSE2, PECAM1, TTC21B, NR2F2, SYT7, OSBPL10, HEXIM1, TMEM260, PCBD2, TTC39A, SYT2, ITIH1, SNX1, MYORG, HRH1, ATRN, BHMT2, ESRRG, TASL, SEPSECS, CLLU1,
ASCL1, LMTK1, MCPH1, MICOS10, CITED1, MAFK, CORO2A, SDK1, KMT2C, UBN2, GRIA1, COL4A5, MTFMT, IREB2, PMEPA1, RXRA, SMAD7, PDGFA, ADAMTS9, ACOX1, SLC2A3, FOXI1, PAX8, PTCH1, FAM107A,
HSBP1, ETV6, POU2F1, TNRC6C, DLG3, DNAJB3P, ARID5B, SIX4, ARL5B, GABBR2, HNRNPU, RASSF6, UMPS, EIF4E3, LINC02872, COL11A2, GTPBP10, LOC100507462, UBE2F, CDKN1B, TRAF3, MIP, RASAL2, GPD2, CNTNAP2,
MAF, SHB, PTPRE, KIF3B, SLITRK4, PRH2, TRABD2B, CDK6, DENND5B, PSKH1, CNGB1, APBB2, ZFYVE1, CAV2, TMEM178B, HPCAL4, TYW3, CYTH1, MEX3A, ZNF609, CDKL2, GIGYF1, KIAA1549L, AAK1, RBFOX1,
SLC6A6, ADARB2, RIMS3, ZMYM2, TMTC1, PDE7B, TCAF1, ITSN1, PRKCA, KIF1B, MBNL1, BNC2, GIPC2, KMT2D, ABHD13, LHX6, GMEB2, BCL6, SLC50A1, POU2F2, SMAD3, GPR88, TAFA5, ZKSCAN1, TFRC,
GREM1, SFMBT1, PCDHA1, IGFBP2, PCDHA9, PCDHA8, PCDHA5, PCDHA4, PCDHA7, PCDHA3, PCDHA2, OPCML, PCDHAC2, PCDHAC1, PCDHA10, PCDHA11, PCDHA12, PCDHA13, PCDHA6, NETO1, CCDC85C, SPARC, VANGL1, HIPK2, DYNLT5,
CABP5, KCNJ10, ZIC4, NPLOC4, VTI1A, ELAVL2, SNTB1, SNX18, EHD4, IQCC, HAPSTR1, HNRNPA3, CABLES1, TBL1X, FAF2, LUZP1, ABLIM1, ZDHHC2, HNRNPA2B1, ARL4C, SOX5, CFAP44, SOBP, WWTR1, SEC62,
LMO3, C1orf21, ERP44, MPP7, USP9X, RTF1, ONECUT2, SLC7A11, STUM, AGAP1, EPHB4, GIGYF2, SLC24A4, NCMAP, CLYBL, CLEC5A, TBC1D22A, UBFD1, ZEB2, FOXP1, LIN7C, INO80D, KIAA0513, HYCC2, BACE1,
STXBP5L, ILDR2, CRTC3, PRDM16, PALM2AKAP2, NEUROD2, FGF2, TET3, TM2D2, PLEKHM3, ARHGAP5, SOX11, UNC5D, PRKAA2, TBL1XR1, MAP3K13, GRIA4, FOXN3, PDK3, SLC2A12, ECE1, ERG, ZFX, GTF2H5, PNMA2,
XIAP, NSD1, SYT14, EGR3, TMEM33, SP1, LPIN2, IPO9, ANKRD28, CTDSPL2, ANKFY1, SLC39A9, NLN, GXYLT1, GINS4, GATAD2B, LONRF2, PAPOLG, SPATA13, PAG1, RLIM, INSYN2A, SCAI, BTRC, HOOK3,
HK2, SCN2B, GJC1, CCN4, TMEM170B, APBA1, GPC6, TPM3, CPSF6, ZNF322, SPCS3, ARHGEF9, CCSER1, CREB3L2, IGF1, RPS6KA3, RAB9B, NEBL, ESR1, PDE10A, GPR26, CYB5D1, KLF13, AMOTL1, SETBP1,
SECISBP2L, LRP6, IGF2BP1, GRM5, MBNL3, KCNN3, POTEM, CHIC1, TENM4, ANKRD6, NFAT5, KSR2, FGD4, PDGFRA, ANKRD50, JAKMIP3, NFIA, STAMBP, GRIK3, KHNYN, UHMK1, EPHA7, DCC, TAP2, CSRNP3,
SH3PXD2A, BCAT1, SLC7A1, MAP3K20, TRMT9B

Gene set: hsa-miR-4753-3p
Link: http://www.targetscan.org/cgi-bin/targetscan/vert_70/targetscan.cgi?mirg=hsa-miR-4753-3p
